Organism: Homo sapiens
Source: miEAA, miRPathDB GO Cellular component mature

microRNAs (66):
hsa-miR-1-3p, hsa-miR-100-5p, hsa-miR-10a-5p, hsa-miR-1180-3p, hsa-miR-124-3p, hsa-miR-1255a, hsa-miR-1255b-5p, hsa-miR-1296-5p, hsa-miR-1301-3p, hsa-miR-133a-5p, hsa-miR-133b, hsa-miR-142-3p, hsa-miR-142-5p, hsa-miR-145-5p, hsa-miR-149-5p, hsa-miR-155-5p, hsa-miR-15b-5p, hsa-miR-16-5p, hsa-miR-17-3p, hsa-miR-18a-3p, hsa-miR-1914-3p, hsa-miR-193b-3p, hsa-miR-199a-5p, hsa-miR-200b-3p, hsa-miR-200c-3p,
hsa-miR-20a-5p, hsa-miR-218-5p, hsa-miR-221-3p, hsa-miR-222-3p, hsa-miR-23b-3p, hsa-miR-30a-5p, hsa-miR-30c-5p, hsa-miR-31-5p, hsa-miR-324-3p, hsa-miR-328-3p, hsa-miR-331-3p, hsa-miR-34a-5p, hsa-miR-3691-5p, hsa-miR-3912-3p, hsa-miR-3928-3p, hsa-miR-423-3p, hsa-miR-423-5p, hsa-miR-4300, hsa-miR-4464, hsa-miR-4477a, hsa-miR-448, hsa-miR-484, hsa-miR-485-3p, hsa-miR-489-5p, hsa-miR-5194,
hsa-miR-5590-3p, hsa-miR-5591-5p, hsa-miR-582-5p, hsa-miR-6068, hsa-miR-615-3p, hsa-miR-651-3p, hsa-miR-652-3p, hsa-miR-6726-5p, hsa-miR-6738-5p, hsa-miR-6782-5p, hsa-miR-744-5p, hsa-miR-877-3p, hsa-miR-920, hsa-miR-92a-3p, hsa-miR-92b-3p, hsa-miR-93-5p

microRNA set: focal adhesion
